# MEN1 (menin 1)

Organism: Homo sapiens
Source: RegNetwork

Targets (29):
- NFKB2 (nuclear factor kappa B subunit 2)
- TERT (telomerase reverse transcriptase)
- GFAP (glial fibrillary acidic protein)
- RAD51 (RAD51 recombinase)
- BRCA1 (BRCA1 DNA repair associated)
- SMAD3 (SMAD family member 3)
- FANCD2 (FA complementation group D2)
- NFKB1 (nuclear factor kappa B subunit 1)
- ASH2L (ASH2 like, histone lysine methyltransferase complex subunit)
- CDKN1B (cyclin dependent kinase inhibitor 1B)
- KMT2D (lysine methyltransferase 2D)
- DBF4 (DBF4-CDC7 kinase regulatory subunit)
- PRL (prolactin)
- GATA3 (GATA binding protein 3)
- KMT2A (lysine methyltransferase 2A)
- SMAD1 (SMAD family member 1)
- POLR2B (RNA polymerase II subunit B)
- RPA2 (replication protein A2)
- RBBP5 (RB binding protein 5, histone lysine methyltransferase complex subunit)
- SMAD5 (SMAD family member 5)
- CASP8 (caspase 8)
- GAST (gastrin)
- RELA (RELA proto-oncogene, NF-kB subunit)
- CDKN2C (cyclin dependent kinase inhibitor 2C)
- RAD51AP1 (RAD51 associated protein 1)
- JUND (JunD proto-oncogene, AP-1 transcription factor subunit)
- VIM (vimentin)
- IQGAP1 (IQ motif containing GTPase activating protein 1)
- MYH9 (myosin heavy chain 9)
